GO term: cellular response to cocaine
Species: Rattus norvegicus
Database: Gene Ontology annotations
Description: Any process that results in a change in state or activity of a cell (in terms of movement, secretion, enzyme production, gene expression, etc.) as a result of a cocaine stimulus. Cocaine is a crystalline alkaloid obtained from the leaves of the coca plant.
Identifier: GO:0071314
Parent terms: is a response to cocaine; is a cellular response to alkaloid; is a cellular response to oxygen-containing compound
Aspect: biological process
Evidence codes: IDA direct assay; IEP expression pattern; ISO sequence orthology

Genes annotated directly (7):
- Acod1 (aconitate decarboxylase 1): involved in, IEP PMID:38884890
- Ccna2 (cyclin A2): involved in, IEP PMID:18593214
- Comt (catechol-O-methyltransferase): acts upstream of or within, ISO
- Crh (corticotropin releasing hormone): involved in, IDA (occurs in central amygdaloid nucleus) PMID:14751291
- Crhbp (corticotropin releasing hormone binding protein): involved in, IDA (occurs in bed nucleus of stria terminalis; occurs in central amygdaloid nucleus) PMID:14751291
- Ehmt2 (euchromatic histone lysine methyltransferase 2): acts upstream of or within, ISO
- Ppp1r1b (protein phosphatase 1, regulatory (inhibitor) subunit 1B): acts upstream of or within, ISO

Genes annotated directly: involved in, ISO (4):
- Slc1a1 (solute carrier family 1 member 1)
- Slc1a2 (solute carrier family 1 member 2)
- Slc1a3 (solute carrier family 1 member 3)
- Tgm2 (transglutaminase 2)
